Organism: Homo sapiens
Source: Harmonizome dataset HMDB Metabolites of Enzymes
Set type: metabolite
Association: protein-metabolite associations by manual literature curation
Measurement: association by literature curation

Genes (39):
PLSCR1 MFGE8 PIK3C2A PRKCA PTDSS1 TRIP10 ATP8A1 PISD PLA1A PLCD3 ATRX INPPL1 SERINC1 PLA2G10 SERINC5 FNBP1 PTDSS2 SERINC4 SMPD4 PLSCR5 CAVIN3 ANXA9 SCARB1 SMPD3 PLSCR4
SCIN DGKA CAVIN2 CPNE1 DGKD CXCL16 DGKG DGKB MOGAT2 PLSCR3 PLSCR2 JMJD6 FNBP1L CPNE6

Gene set: PS(18:3(9Z,12Z,15Z)/18:3(9Z,12Z,15Z))
Link: http://www.hmdb.ca/metabolites/HMDB12414
